Organism: Caenorhabditis elegans
Source: WormEnrichr library GO Biological Process AutoRIF
Set type: genes linked to the term through PubMed papers that mention both

Genes (56):
Y47G6A.18, lig-4, htp-3, him-6, vep-1, idhg-1, mab-10, ced-4, hrde-1, lin-41, ced-9, gas-1, smc-3, skn-1, xpf-1, ugt-22, glod-4, Y47G6A.19, cosa-1, col-49, mev-1, hbl-1, act-2, brd-1, col-63,
alkb-8, wago-4, nhr-25, W09C3.4, col-38, rol-6, sgo-1, syp-3, bli-1, dpy-28, clec-160, cye-1, daf-16, elt-1, brc-1, pcn-1, hsp-16.2, egl-1, hus-1, wapl-1, ash-2, col-138, rml-5, rad-51, nfyb-1,
cep-1, ced-3, sup-26, elt-3, lin-29, C53H9.2

Gene set: DNA metabolic process (GO:0006259)
